# colecalciferol

Organism: Homo sapiens
Source: DrugCentral

Targets (5):
- CYP2R1 (cytochrome P450 family 2 subfamily R member 1): enzyme
- CYP27A1 (cytochrome P450 family 27 subfamily A member 1): enzyme
- GLRA1 (glycine receptor alpha 1): pEC50 6.4; ion channel
- VDR (vitamin D receptor): agonist; mechanism of action; pEC50 9.68; nuclear hormone receptor
- CYP27B1 (cytochrome P450 family 27 subfamily B member 1): enzyme
